Organism: Sus scrofa
Source: Gene Ontology annotations
Aspect: biological process
Evidence codes: IBA biological aspect of ancestor; IEA electronic annotation

Genes annotated directly (5):
- IKZF1 (IKAROS family zinc finger 1): involved in, IEA
- IKZF3 (IKAROS family zinc finger 3): involved in, IEA
- IL2RG (interleukin 2 receptor subunit gamma): involved in, IBA
- LY6D: involved in, IEA; IBA
- RELB (RELB proto-oncogene, NF-kB subunit): involved in, IEA

Further genes annotated to more specific terms (110):
PDP2 TGFB1 PTPRC GATA3 NFIL3 USP44 CD4 ICOS ZBTB7A DLL1 LCK RAG2 SHH PIK3R1 KMT2A IL12B POU2AF1 IRF4 SPIB ADAM17 RABL3 PHF14 ANXA1 STAT5A DLL4
CD3E CD8A IL21 EOMES PBX1 STAT3 TMIGD2 AXL MTOR CD3G LFNG RHOH ASCL2 JAG2 MFNG RIPK3 MS4A1 ENTPD7 SLAMF6 TBK1 LEPR PRR7 FOXN1 LOC100513868 ITK
CEBPG IL6 FLT3LG GPHRA RAG1 SEMA4A STAT5B TMEM98 CD79A SMC4 IRF2BP2 LRRC8A GPS2 LY9 LEP PLCG2 CTSV SMC2 FOXP3 DCAF1 SLAMF1 CHD7 RSAD2 PTK2B AIRE
KIT TNFSF8 CD3D THEMIS SOX4 NFKBIZ SLC25A5 TPD52 TOX GLI3 NHEJ1 CD28 RHOA ZBTB46 ADGRG3 FLT3 ZBTB7B GPR183 ATP11C BATF IL10 ATF2 IL6R LYL1 MEN1
ATM ST3GAL1 SLC39A7 CDH17 FNIP1 SCART1 TBX21 DOCK10 SPN CD79B

GO term: lymphocyte differentiation
The process in which a relatively unspecialized precursor cell acquires specialized features of a lymphocyte. A lymphocyte is a leukocyte commonly found in the blood and lymph that has the characteristics of a large nucleus, a neutral staining cytoplasm, and prominent heterochromatin.
Identifier: GO:0030098
Synonyms: lymphocyte cell differentiation; lymphocytic blood cell differentiation
Parent terms: is a lymphocyte activation; is a mononuclear cell differentiation
Child terms with annotated genes: natural killer cell differentiation (9); B cell differentiation (43); T cell differentiation (72)
